Organism: Homo sapiens
Source: DSigDB
Evidence: PubChem bioassay activity

Targets (1):
- HSP90AA1 (heat shock protein 90 alpha family class A member 1): AC50_uM 4.687 uM

Compound: fluconazole
